SNRPB
Homo sapiens, Harmonizome dataset NURSA Protein-Protein Interactions

small nuclear ribonucleoprotein polypeptides B and B1. The protein encoded by this gene is one of several nuclear proteins that are found in common among U1, U2, U4/U6, and U5 small ribonucleoprotein particles (snRNPs). These snRNPs are involved in pre-mRNA splicing, and the encoded protein may also play a role in pre-mRNA splicing or snRNP structure. Autoantibodies from patients with systemic lupus erythematosus frequently recognize epitopes on the encoded protein. Two transcript variants encoding different isoforms (B and B') have been found for this gene. [provided by RefSeq, Jul 2008] (NCBI Entrez Gene Database, 6628)

Link: http://www.ncbi.nlm.nih.gov/gene/6628
Set type: interacting protein
Association: protein-protein associations by co-occurrence of proteins in complexes recovered using IP-MS
Measurement: protein complex by immuno-precipitation followed by mass spectrometry

Genes (7):
- CTSD (cathepsin D)
- BLOC1S4 (biogenesis of lysosomal organelles complex 1 subunit 4)
- VCAN (versican)
- ZYX (zyxin)
- PFKL (phosphofructokinase, liver type)
- C4A (complement C4A (Chido/Rodgers blood group))
- CORO1C (coronin 1C)
